Organism: Homo sapiens
Source: Harmonizome dataset Pathway Commons Protein-Protein Interactions
Set type: interacting protein
Association: protein-protein associations from low-throughput or high-throughput protein-protein interaction data
Measurement: association by data aggregation

Genes (1):
PPP1CA

Set: SLC7A14
solute carrier family 7, member 14. This gene is predicted to encode a glycosylated, cationic amino acid transporter protein with 14 transmembrane domains. This gene is primarily expressed in skin fibroblasts, neural tissue, and primary endothelial cells and its protein is predicted to mediate lysosomal uptake of cationic amino acids. Mutations in this gene are associated with autosomal recessive retinitis pigmentosa. In mice, this gene is expressed in the photoreceptor layer of the retina where its expression increases over the course of retinal development and persists in the mature retina. [provided by RefSeq, Apr 2014] (NCBI Entrez Gene Database, 57709)
Link: http://www.ncbi.nlm.nih.gov/gene/57709
